Organism: Drosophila melanogaster
Source: Alliance of Genome Resources curated wild-type expression

Genes expressed here (1):
- kn (knot): (embryonic stage 16, in situ reporter) PMID:10068642

Structure: muscle cell of gut suspension muscle 3
Any muscle cell (FBbt:00005074) that is part of some gut suspension muscle 3 (FBbt:00058782).
Identifier: FBbt:00001003
Synonyms: GS3 cell
Parent terms: is a gut suspension muscle cell; part of gut suspension muscle 3
